Disease: Penetrating Head Injuries
Species: Homo sapiens
Database: Rat Genome Database disease ontology annotations
Description: Head injuries which feature compromise of the skull and dura mater. These may result from gunshot wounds (WOUNDS, GUNSHOT), stab wounds (WOUNDS, STAB), and other forms of trauma.
Identifier: DOID:9001036
Synonyms: Penetrating Brain Injuries; Penetrating Brain Injury; Penetrating Cranial Trauma; Penetrating Craniocerebral Trauma; Penetrating Head Injury; Penetrating Head Trauma
Parent terms: is a Penetrating Wounds; is a Craniocerebral Trauma
Evidence codes: ISO sequence orthology

Genes annotated directly (5):
- PDGFB (platelet derived growth factor subunit B): ISO PMID:7526956
- VIM (vimentin): ISO PMID:10225952
- FGFR1 (fibroblast growth factor receptor 1): ISO PMID:11168551
- ENTPD1 (ectonucleoside triphosphate diphosphohydrolase 1): ISO PMID:16672190
- GFAP (glial fibrillary acidic protein): ISO PMID:10225952
